negative regulation of mononuclear cell migration
Homo sapiens, Gene Ontology annotations

Any process that decreases the rate, frequency or extent of mononuclear cell migration. Mononuclear cell migration is the movement of a mononuclear cell within or between different tissues and organs of the body.

Identifier: GO:0071676
Synonyms: down regulation of mononuclear cell migration; down-regulation of mononuclear cell migration; downregulation of mononuclear cell migration
Parent terms: is a negative regulation of leukocyte migration; is a regulation of mononuclear cell migration
Regulates: negatively regulates mononuclear cell migration
Child terms with annotated genes: negative regulation of monocyte chemotaxis (6); negative regulation of macrophage migration (10); negative regulation of lymphocyte migration (15); negative regulation of monocyte extravasation (2); negative regulation of dendritic cell chemotaxis (1)
Aspect: biological process
Evidence codes: IDA direct assay; NAS non-traceable author statement

Genes annotated directly (2):
- BMP5 (bone morphogenetic protein 5): involved in, NAS (part of cellular response to tumor necrosis factor) PMID:21319131
- SLIT2 (slit guidance ligand 2): involved in, IDA PMID:16439689

Further genes annotated to more specific terms (29):
ADTRP, PADI2, MIF, SLAMF8, RIPOR2, NBL1, MIA3, CD200R1, PLCB1, CD200, GCSAM, MIR128-1, CD69, APOD, EMILIN1, KLRK1, GREM1, DDT, C5, DUSP1, MIR146A, CCN3, IL27RA, MIR24-1, STAP1,
WASL, LRCH1, AKT1, CCL2
